MGAT1
Homo sapiens, miEAA, NPInter mature

microRNAs (19):
hsa-miR-149-3p hsa-miR-193b-3p hsa-miR-1972 hsa-miR-2114-3p hsa-miR-218-1-3p hsa-miR-29a-3p hsa-miR-31-3p hsa-miR-3126-3p hsa-miR-3173-3p hsa-miR-3184-5p hsa-miR-3190-5p hsa-miR-370-3p hsa-miR-423-3p hsa-miR-433-3p hsa-miR-494-3p hsa-miR-613 hsa-miR-670-5p hsa-miR-6893-3p hsa-miR-940
